Organism: Drosophila melanogaster
Source: Gene Ontology annotations
Aspect: biological process
Evidence codes: IBA biological aspect of ancestor; IDA direct assay; IEA electronic annotation; IMP mutant phenotype

Genes annotated directly (4):
- drm (drumstick): involved in, IDA PMID:22252491
- cad (caudal): involved in, IBA
- Alk (Anaplastic lymphoma kinase): involved in, IMP PMID:12855999
- IA-2 (IA-2 protein tyrosine phosphatase): involved in, IMP PMID:18634898

Genes annotated directly: involved in, IEA (5):
- kug (kugelei)
- N (Notch)
- shg (shotgun)
- sli (slit)
- tin (tinman)

Further genes annotated to more specific terms (102):
abd-A Abd-B ac Antp ase barr bowl bsk byn cnc cnn Col4a1 crb crn ct cv-c D da Dad dib dome dpp drn dve ecd
EcR Egfr emc fand fkh Fmr1 FoxK fz fz2 GATAe gbb Gp93 Hakai hh hop if Inx2 kkv Kr l(1)sc lab Lam LanB2 lin lin-28
Mef2 mew Myo31DF mys Notum odd opa pan pbl pim Pngl pnt puc put Pvf1 Pvr Rac1 raw rho Rho1 rib S sad scb Scr
scw shd shn sisA Smurf sna sob Sox21a SPARC spi spo srp Ssk Stat92E svp thr tnc trh tsh twi Ubx upd1 vkg vn wb
wg zip

GO term: digestive tract development
The process whose specific outcome is the progression of the digestive tract over time, from its formation to the mature structure. The digestive tract is the anatomical structure through which food passes and is processed.
Identifier: GO:0048565
Parent terms: is a tube development; is a animal gross anatomical part developmental process; part of digestive system development
Child terms with annotated genes: ectodermal digestive tract development (7); midgut development (37); digestive tract mesoderm development (5); digestive tract morphogenesis (71); embryonic digestive tract development (6); pharynx development (1); hindgut development (59); determination of digestive tract left/right asymmetry (11)
